Organism: Homo sapiens
Source: DisGeNET, all sources
Class: Finding

Score 0.1 to 0.3 (10):
EVC, FGF10, FGFR3, FGFR2, GLI1, IKBKG, DYNC2LI1, EVC2, B3GLCT, CCBE1

Disease: Conical incisor
UMLS: C1856136
